Organism: Escherichia coli K-12
Source: Gene Ontology annotations
Aspect: molecular function
Evidence codes: EXP inferred from experiment; IDA direct assay; IEA electronic annotation

Genes annotated directly (3):
- mdaB: enables, IDA PMID:8611590; IEA
- wrbA (NAD(P)H:quinone oxidoreductase): enables, EXP PMID:16672604; IEA
- yieF (quinone reductase): enables, EXP PMID:14766567; IEA

Genes annotated directly: enables, IEA (4):
- kefF (regulator of KefC-mediated potassium transport and quinone oxidoreductase)
- kefG (glutathione-regulated potassium-efflux system ancillary protein KefG)
- nfsA (NADPH-dependent nitro/quinone reductase NfsA)
- qorB (NAD(P)H:quinone oxidoreductase)

GO term: NADPH dehydrogenase (quinone) activity
Catalysis of the reaction: NADPH + H+ + a quinone = NADP+ + a quinol.
Identifier: GO:0008753
Parent terms: is a NAD(P)H dehydrogenase (quinone) activity; is a NADPH dehydrogenase activity
